# osteolysis involving bones of the feet

Organism: Homo sapiens
Source: Harmonizome dataset HPO Gene-Disease Associations
Set type: phenotype
Association: gene-phenotype associations by mapping disease genes to disease phenotypes
Measurement: association by data aggregation

Genes (7):
COL3A1, LMNA, MAFB, MMP2, NOTCH2, WNK1, ZMPSTE24

Link: http://compbio.charite.de/hpoweb/showterm?id=HP:0009134
